Transcription factor: RBCK1 (RANBP2-type and C3HC4-type zinc finger containing 1)
Species: Homo sapiens
Database: ChEA3 tissue library, osteoblast
Content: genes co-expressed with the factor in samples of this tissue

Co-expressed genes (300):
DXO, SLC33A2, ZFTRAF1, DTX3, SGSM3, SNRNP70, TP53I13, ZBTB48, LEMD2, TEN1-CDK3, FADS3, SLC35H1, MST1P2, TMEM198, DNASE1L2, NPDC1, DMWD, LRRN2, INO80B, FBXL8, TRMT2A, WASH6P, NIT1, ZSWIM4, NICN1,
AC234582.1, TMUB2, PRICKLE4, TEPSIN, ZGLP1, NSUN5P1, PLK3, CYTH2, ZNF444, IDUA, RECQL5, PAPLN, RP4-669L17.8, DYRK1B, MXD4, GLI4, MIB2, CCDC159, MADCAM1, JUND, CCDC154, KIFC2, MTA1, SLC39A13, ZNF579,
CBARP, PKD1P1, YJU2B, PCED1A, POLL, SLC25A37, PIK3R2, NSUN5P2, CTU1, SH2B1, ZNF865, PLD3, AP1G2, HSF1, HDAC10, PPM1M, BBC3, FLYWCH1, ATG4B, ARMH1, SERPINF2, TMEM259, HAGHL, SHC1, D2HGDH,
PLXNB2, NPEPL1, GLT8D2, CLEC18B, NAT9, ABHD16A, MYPOP, CLCN7, TMEM42, SPPL2B, SPHK2, VPS9D1, SH3GLB2, ANKRD13D, MAN2B1, PLEKHH3, DYNLT4, AAAS, LMNTD2, ZNF692, RNF44, RABL2B, THTPA, ANAPC2, TNFRSF10B,
C8orf82, MTHFSD, OGFOD2, PPP1R3F, INF2, RP11-5A19.5, RSRP1, LIME1, MAPK8IP3, STK11IP, SLC75A1, POLR3E, ARSA, RHBDF1, SPEG, TMEM150A, PRRT3, MKNK2, PGLS, VARS2, CCDC78, SDF4, PCSK1N, INTS11, DNAJC4,
ZNF316, TLR9, NME3, TRIP10, NDST2, RCN1P2, DPH7, EME2, ZNF76, SLC12A4, CDK5RAP3, HDAC7, MZF1, TBC1D17, CC2D1A, GATD1, TM9SF1, GBA1LP, CST3, RHOF, NXF1, WASH2P, CDK10, RAB24, SRSF6,
LRRC24, PKD1P6, EGLN1P1, EXD3, NEK8, TBC1D3L, AP000347.4, STARD3, FBXO10, BTBD19, AKAP17A, AKAP8L, BRICD5, RFNG, SPSB3, GTPBP2, CDC42EP5, TMEM187, MAMDC4, CLEC18A, RAB43, GPR137, ZNF276, CLASRP, TMEM161A,
PNPLA6, CTD-2021A8.2, LZTR1, MIOX, IER5, PLIN4, ZNF580, ARRDC1, AUP1, TSC2, AGAP6, EVA1B, SPTBN5, FBRSL1, DRD4, TMEM175, CALCOCO1, RXRB, CTC-260F20.3, GPR108, ACAD10, RP11-958N24.1, SCAMP4, INAFM1, TUBGCP6,
PSORS1C1, TTC36, ZNF589, LENG8, ACAD8, TRPV1, CTB-50E14.5, WDR45, SLC22A17, UBALD1, U2AF1L4, ZNF837, ATXN2L, PLPP5, AKT1S1, VPS28, LRRC56, NBR2, MAP1LC3A, ABTB1, KAT2A, SELENOO, YPEL3, SLC26A10P, APBA3,
ABCC3, TNK2, KHDC4, ZNRF2P1, LCAT, GGA1, CHKB, CASP5, PGS1, ANTKMT, USP20, DCAKD, CXXC1, TPRN, TRIM8, AJM1, TNFRSF1A, LPAR2, MICALL2, WDR97, CROCC, SGK1, ELMOD3, TBX19, WBP1,
CEL, UBA7, TMEM129, FAM193B, QTRT1, PLA2G6, WASH3P, IKBKB, ARHGAP27, ZDHHC8, TJAP1, HOOK2, MYL5, TYK2, ABHD17A, GNPTG, RHBDL1, NADSYN1, NEURL4, IRF2BPL, PNKP, SSBP4, CYBC1, PHLDA3, YJEFN3,
CLDN15, MAST2, ARMC12, CH17-5A7.1, GTF2IP20, TRADD, NR2F6, FBF1, SLC22A14, FBXO17, CHKB-CPT1B, RP4-583P15.15, GSN, CNNM3, ZNF446, TECPR1, LRRC14, PILRB, SHFL, TMEM240, ATF6B, RNASEK-C17orf49, GGCX, NPIPA1, HS6ST1P1
